Organism: Mus musculus
Source: miEAA, GO Annotations indirect mature

microRNAs (26):
- mmu-miR-15a-5p
- mmu-miR-190a-5p
- mmu-miR-301b-3p
- mmu-miR-30e-5p
- mmu-miR-344d-3p
- mmu-miR-344e-3p
- mmu-miR-362-5p
- mmu-miR-369-3p
- mmu-miR-374b-5p
- mmu-miR-374c-5p
- mmu-miR-410-3p
- mmu-miR-466d-5p
- mmu-miR-466f
- mmu-miR-466f-5p
- mmu-miR-466h-5p
- mmu-miR-466i-5p
- mmu-miR-466j
- mmu-miR-466k
- mmu-miR-466l-5p
- mmu-miR-466m-5p
- mmu-miR-466n-5p
- mmu-miR-467e-5p
- mmu-miR-467h
- mmu-miR-511-3p
- mmu-miR-669m-5p
- mmu-miR-677-5p

microRNA set: regulation of homophilic cell adhesion (GO:1903385)
